fatty acid synthase activity
Saccharomyces cerevisiae S288C, Gene Ontology annotations

Catalysis of the reaction: acetyl-CoA + n malonyl-CoA + 2n NADPH + 2n H+ = long-chain fatty acid + n+1 CoA + n CO2 + 2n NADP+.

Identifier: GO:0004312
Synonyms: fatty-acid synthase activity
Parent terms: is a acyltransferase activity, transferring groups other than amino-acyl groups
Aspect: molecular function
Evidence codes: IEA electronic annotation; IMP mutant phenotype

Genes annotated directly (2):
- FAS1 (tetrafunctional fatty acid synthase subunit FAS1): contributes to, IMP PMID:1100391; IMP PMID:65153 | enables, IEA
- FAS2 (trifunctional fatty acid synthase subunit FAS2): contributes to, IMP PMID:65153 | enables, IEA
